MW Enzyme Metabolite Associations
Organism: Homo sapiens
Source: Harmonizome
Biomolecular interactions between metabolites and proteins curated from experimental studies

1-Methylpyrrolinium: AOC3
  An organic cation that is 1-pyrroline bearing an N-methyl substituent. (Chemical Entities of Biological Interest Ontology, CHEBI_27435)
5,6-EpETrE: CYP2B6, CYP2J2, EPHX2
Glycocholic acid: BAAT
  A bile acid glycine conjugate having cholic acid as the bile acid component. (Chemical Entities of Biological Interest Ontology, CHEBI_17687)
N-Acetylornithine: ACY1
5-Methoxyindoleacetic acid: ASMT
N-Acetylputrescine: MAOA, MAOB, SAT1
  An N-monoacetylalkane-alpha,omega-diamine that is the N-monoacetyl derivative of putrescine. (Chemical Entities of Biological Interest Ontology, CHEBI_17768)
2-Oxoarginine: AOC1
L-Selenocysteine: CTH, SCLY
Dihydrouracil: DPYD, DPYS
32-Hydroxylanosterol: CYP51A1
5S-HpETE: ALOX5, GPX1, GPX2, GPX3, GPX7, GPX8
Ophthalmic acid: GSS
Uroporphyrinogen III: UROD, UROS
  An uroporphyrinogen that has formula C40H44N4O16. (Chemical Entities of Biological Interest Ontology, CHEBI_15437)
Chloroacetaldehyde: ALDH1B1, ALDH2, ALDH3A2, CYP2B6, CYP3A4, CYP3A5
  Acetaldehyde substituted at C-2 by chlorine. (Chemical Entities of Biological Interest Ontology, CHEBI_27871)
Urocortisone: AKR1C4
Indolepyruvate: IL4I1
22R-Hydroxycholesterol: CYP11A1
CMPciliatine: CEPT1, PCYT2, SELENOI
21-Deoxycortisol: CYP11B1, CYP11B2, CYP17A1, CYP21A2
  A deoxycortisol that has formula C21H30O4. (Chemical Entities of Biological Interest Ontology, CHEBI_28697)
7-Methylxanthine: SORD
  An oxopurine that is xanthine in which the hydrogen attached to the nitrogen at position 7 is replaced by a methyl group. It is an intermediate metabolite in the synthesis of caffeine. (Chemical Entities of Biological Interest Ontology, CHEBI_48991)
25-Hydroxycholesterol: CH25H, CYP7B1
  A 25-hydroxy steroid that has formula C27H46O2. (Chemical Entities of Biological Interest Ontology, CHEBI_42977)
Ketoleucine: BCAT1, BCAT2, BCKDHA, BCKDHB
Biocytin: BTD
  A monocarboxylic acid amide that results from the formal condensation of the carboxylic acid group of biotin with the N(6)-amino group of L-lysine. (Chemical Entities of Biological Interest Ontology, CHEBI_27870)
4,8-Dihydroxyquinoline: MAOA, MAOB
Gentisic acid: AOX1
Tetrahydrocortisol: AKR1C4
  A glucocorticoid that has formula C21H34O5. (Chemical Entities of Biological Interest Ontology, CHEBI_28320)
Melibiitol: GLA
  An alditol that has formula C12H24O11. (Chemical Entities of Biological Interest Ontology, CHEBI_27527)
3-Methylhistidine: CARNS1, CNDP1
  A histidine derivative in which the methyl group is located at N-3. (Chemical Entities of Biological Interest Ontology, CHEBI_70959)
Threonine: SDS, TARS1, TARS2
1-Methylxanthine: CYP1A2, SORD
  A monomethylxanthine having the methyl group located at the 1-position. It is a metabolite of caffeine in humans. (Chemical Entities of Biological Interest Ontology, CHEBI_68443)
